Organism: Homo sapiens
Source: Enrichr library Rare Diseases AutoRIF ARCHS4 Predictions
Set type: genes associated with a disease
Resource: https://amp.pharm.mssm.edu/geneshot/

Genes (200):
TPM2, MYPN, ASB5, MYOZ1, CORO6, CASQ2, TNNI1, RTN2, STYXL2, COX6A2, CASQ1, CAV3, SVIL, ENO3, CA3, PACSIN3, PLPP7, SSPN, SCN4A, SMTNL1, ITGB1BP2, CACNA1S, HSPB2-C11orf52, DUSP13B, APOBEC2,
OLFML2A, SIX1, SGCA, CHRNG, PPP1R3A, SETD7, RBM24, SMYD1, OBSCN, CACNB1, KLHL40, RP11-766F14.2, FNDC5, NT5C1A, MYADML2, SGCG, TNNT1, SLN, FBP2, DCAF6, TMOD4, TCAP, ADAMTS5, NEXN, C1orf105,
TNNT3, LRRC39, CAND2, MYH3, JPH1, C10orf71, RYR1, TBX15, CSRP3, MYO18B, DMPK, TRIM55, ATP1B4, SRL, MYBPC1, TRIM54, TNNC2, ITGA7, MYL6B, ASB10, RP1-302G2.5, KLHL41, AK1, AMPD1, ACTC1,
ADSS1, MYBPH, VGLL2, SH3BGR, SYNPO2, SMTNL2, MYOM3, LDB3, PRKAG3, DOK7, MYLK2, CACNG1, UCP3, HSPB2, MYL11, PRR32, FITM1, SHISA4, MAP4, HEYL, KLHL38, SCN5A, PDE4DIP, ACTA1, TXLNB,
HJV, SMPX, PROB1, LRRC17, FHL1, CHRNB1, CHRND, CKM, JPH2, ADPRHL1, MYOD1, CHRNA1, MYH1, MEF2C, ZBTB47, ABLIM2, CAP2, MYBPC2, MRAS, P2RX6, CFL2, SEMA6C, FYCO1, MYOM1, KLHL31,
ANKRD23, TRDN, TACC2, MYF6, SRPK3, TCEA3, NNMT, CDH13, NGFR, PEBP4, ANKRD1, ATP2A1, ACTN2, MYH8, MYMK, HRC, PDLIM3, PALLD, ARPP21, MYOM2, NEB, PERM1, COBL, RPL3L, TNNC1,
KLHL30, CAVIN4, CH17-472G23.4, SYPL2, MYOG, BIN1, CMYA5, LMO7, SPEG, MYL1, MB, ZNF106, RAPSN, LMOD2, XIRP2, STAC3, MSTN, PGAM2, HSPB3, PYGM, CDH15, RPL7P3, MYH2, TNNI2, AK5,
MUSK, MYOT, XIRP1, VAMP5, CALML6, MYF5, ALPK3, LRRC14B, DHRS7C, TTN, PPFIA4, CYB5R1, UNC45B, AGL, GYS1, TMEM38A, LAMA2, MYOZ2, PPP1R3C, HSPB8, KCNJ12, DES, B3GALT2, SYNPO2L, ASB2

Gene set: Cystic hygroma lethal cleft palate
